Organism: Homo sapiens
Source: Enrichr library Virus-Host PPI P-HIPSTer 2020
Set type: human proteins that interact, or are predicted to interact, with a virus or viral protein
Resource: http://phipster.org/

Genes (39):
YWHAQ, STAT1, B2M, LTA, YWHAB, ARHGEF4, TRA, YWHAE, YWHAG, BTLA, TNFRSF1A, TNFRSF11A, NFASC, TNFSF10, EP300, TNFSF11, CD8A, YWHAH, YWHAZ, NGF, LILRB2, TNFSF13B, GRB2, TNF, TNFSF14,
VCAM1, STAT3, BAG3, TNFRSF10C, FASLG, CD40LG, SFN, FN1, TTN, KIR3DS1, LILRB1, TNFSF15, SRC, LTB

Set: Horsepox virus HSPV175 (Tumor necrosis factor receptor superfamily (TNFRSF))
